Organism: Homo sapiens
Source: Harmonizome dataset CTD Gene-Chemical Interactions
Set type: chemical
Association: gene-chemical associations by manual literature curation
Measurement: association by literature curation

Genes (2):
- AVP (arginine vasopressin)
- INS (insulin)

Set: Chlorpropamide
An N-sulfonylurea that is urea in which a hydrogen attached to one of the nitrogens is substituted by 4-chlorobenzenesulfonyl group and a hydrogen attached to the other nitrogen is substituted by propyl group. Chlorpropamide is a hypoglycaemic agent used in the treatment of type 2 (non-insulin-dependent) diabetes mellitus not responding to dietary modification. (Chemical Entities of Biological Interest Ontology, CHEBI_3650)
Link: http://ctdbase.org/detail.go?type=chem&acc=D002747
